Organism: Homo sapiens
Source: Enrichr library HuBMAP ASCTplusB augmented 2022
Set type: marker genes of a cell type
Resource: https://hubmapconsortium.github.io/ccf-asct-reporter/

Genes (105):
- ADGRE1 (adhesion G protein-coupled receptor E1)
- ANO9 (anoctamin 9)
- APOBR (apolipoprotein B receptor)
- BCL11B (BCL11 transcription factor B)
- C3AR1 (complement C3a receptor 1)
- C5orf58 (chromosome 5 open reading frame 58)
- CCDC17 (coiled-coil domain containing 17)
- CCL4 (C-C motif chemokine ligand 4)
- CCL5 (C-C motif chemokine ligand 5)
- CD2 (CD2 molecule)
- CD247 (CD247 molecule)
- CD3D (CD3 delta subunit of T-cell receptor complex)
- CD3E (CD3 epsilon subunit of T-cell receptor complex)
- CD5 (CD5 molecule)
- CD6 (CD6 molecule)
- CD7 (CD7 molecule)
- CD8A (CD8 subunit alpha)
- CD8B (CD8 subunit beta)
- CD96 (CD96 molecule)
- CR1 (complement C3b/C4b receptor 1 (Knops blood group))
- CST7 (cystatin F)
- CTD-2207O23.3
- CXCR6 (C-X-C motif chemokine receptor 6)
- CXorf65 (chromosome X open reading frame 65)
- CYBB (cytochrome b-245 beta chain)
- DOK2 (docking protein 2)
- DTHD1 (death domain containing 1)
- EOMES (eomesodermin)
- FCGR2C (Fc gamma receptor IIc (gene/pseudogene))
- FCGR3A (Fc gamma receptor IIIa)
- FCN1 (ficolin 1)
- FCRL1 (Fc receptor like 1)
- FCRL3 (Fc receptor like 3)
- FCRL6 (Fc receptor like 6)
- FGFBP2 (fibroblast growth factor binding protein 2)
- FGR (FGR proto-oncogene, Src family tyrosine kinase)
- FYB1 (FYN binding protein 1)
- GIMAP4 (GTPase, IMAP family member 4)
- GIMAP5 (GTPase, IMAP family member 5)
- GNLY (granulysin)
- GPR132 (G protein-coupled receptor 132)
- GPR174 (G protein-coupled receptor 174)
- GPR65 (G protein-coupled receptor 65)
- GRAP2 (GRB2 related adaptor protein 2)
- GZMA (granzyme A)
- GZMB (granzyme B)
- GZMH (granzyme H)
- GZMK (granzyme K)
- GZMM (granzyme M)
- HAL (histidine ammonia-lyase)
- HBA1 (hemoglobin subunit alpha 1)
- HBA2 (hemoglobin subunit alpha 2)
- HOPX (HOP homeobox)
- ICOS (inducible T cell costimulator)
- IFIT3 (interferon induced protein with tetratricopeptide repeats 3)
- IGLV1-51 (immunoglobulin lambda variable 1-51)
- IL10RA (interleukin 10 receptor subunit alpha)
- IL18RAP (interleukin 18 receptor accessory protein)
- IL2RB (interleukin 2 receptor subunit beta)
- IL32 (interleukin 32)
- IPCEF1 (interaction protein for cytohesin exchange factors 1)
- ITGAM (integrin subunit alpha M)
- ITK (IL2 inducible T cell kinase)
- KLRB1 (killer cell lectin like receptor B1)
- KLRC1 (killer cell lectin like receptor C1)
- KLRC4-KLRK1 (KLRC4-KLRK1 readthrough)
- KLRD1 (killer cell lectin like receptor D1)
- KLRF1 (killer cell lectin like receptor F1)
- KLRK1 (killer cell lectin like receptor K1)
- LCK (LCK proto-oncogene, Src family tyrosine kinase)
- MNDA (myeloid cell nuclear differentiation antigen)
- MS4A1 (membrane spanning 4-domains A1)
- NELL2 (neural EGFL like 2)
- NKG7 (natural killer cell granule protein 7)
- PILRA (paired immunoglobin like type 2 receptor alpha)
- PRF1 (perforin 1)
- PVRIG (PVR related immunoglobulin domain containing)
- PYHIN1 (pyrin and HIN domain family member 1)
- RASGRF2 (Ras protein specific guanine nucleotide releasing factor 2)
- RASGRP1 (RAS guanyl releasing protein 1)
- RPS6KA5 (ribosomal protein S6 kinase A5)
- S100A8 (S100 calcium binding protein A8)
- S1PR5 (sphingosine-1-phosphate receptor 5)
- SERPINA1 (serpin family A member 1)
- SH2D1A (SH2 domain containing 1A)
- SH2D1B (SH2 domain containing 1B)
- SH2D2A (SH2 domain containing 2A)
- SIRPG (signal regulatory protein gamma)
- SLAMF6 (SLAM family member 6)
- SP140 (SP140 nuclear body protein)
- SPOCK2 (SPARC (osteonectin), cwcv and kazal like domains proteoglycan 2)
- TBX21 (T-box transcription factor 21)
- TENM1 (teneurin transmembrane protein 1)
- THEMIS (thymocyte selection associated)
- TIGIT (T cell immunoreceptor with Ig and ITIM domains)
- TRAC (T cell receptor alpha constant)
- TRAT1 (T cell receptor associated transmembrane adaptor 1)
- TRBC1 (T cell receptor beta constant 1)
- TRDC (T cell receptor delta constant)
- TRGC2 (T cell receptor gamma constant 2)
- TRGV4 (T cell receptor gamma variable 4)
- TUBB1 (tubulin beta 1 class VI)
- UBASH3A (ubiquitin associated and SH3 domain containing A)
- ZAP70 (zeta chain of T cell receptor associated protein kinase 70)
- ZNF831 (zinc finger protein 831)

Gene list: Effector Memory CD8-positive, Alpha-Beta T Cell, Terminally differentiated - Bone Marrow
